UDP-N-acetylmuramoyl-tripeptide-D-alanyl-D-alanine ligase activity
Pseudomonas aeruginosa PAO1, Gene Ontology annotations

Catalysis of the reaction: UDP-N-acetylmuramoyl-L-alanyl-D-glutamyl-L-lysine + ATP + D-alanyl-D-alanine = phosphate + UDP-N-acetylmuramoyl-L-alanyl-D-glutamyl-L-lysyl-D-alanyl-D-alanine + ADP.

Identifier: GO:0047480
Synonyms: UDP-N-acetylmuramoylalanine-D-glutamyl-lysine-D-alanyl-D-alanine ligase activity; UDP-N-acetylmuramoylalanyl-tripeptide-D-alanyl-D-alanine ligase activity
Parent terms: is a acid-amino acid ligase activity
Aspect: molecular function
Evidence codes: IBA biological aspect of ancestor; IEA electronic annotation

Genes annotated directly (1):
- murF (UDP-N-acetylmuramoyl-tripeptide--D-alanyl-D-alanine ligase): enables, IEA; IBA
